Organism: Homo sapiens
Source: ChEA3 tissue library, upper GI
Content: genes co-expressed with the factor in samples of this tissue

Co-expressed genes (300):
RPS16P8 XXBAC-B444P24.10 LL0XNC01-116E7.1 NR4A3 AP000350.6 NEUROD4 FNDC9 HRH3 PNRC2P1 AARS2 ECEL1P2 DDX25 RP11-427P5.2 CTC-360G5.8 MTND5P27 PCDHA11 RP11-249L21.4 RELL2 IFIT5 RPSAP11 TMEM179 PTH CCL3P1 PTPN20 HEATR6
CYP7B1 CBLN4 FAM110D RP11-134F2.8 HCN2 MTCYBP28 PCDHA7 SMIM10L1 RPS20P4 TBC1D3D CDK5R2 RPS20P22 CYP51A1P3 NRBF2P4 TRAV39 HOXD1 TRAM1L1 RBM17P3 RPS3 NOP56P1 USP13 ZFP30 CDA KLHDC2 SOX4
ANKMY2 ASB11 ENTPD2 RP11-1264N5.1 RPL34P1 FKRP USP7 SULT6B1 NBPF25P GAPDHP40 CENPM ERC2 RP11-526D8.11 ARID4B BTF3P10 RPL7AP30 PCDHGB8P TDRD12 MYADML FMNL2 DTD2 NEK4 VEZF1P1 RP11-44D5.1 FZD9
CLVS1 GPN3 BRI3BPP1 BRD9 CLEC2D SV2A POLRMTP1 SCRT1 DNALI1 TMEM38B DSCAML1 TAS2R63P CCDC28A RAB11FIP4 LRFN5 RPL12P23 FBXO43 SLC6A2 RPL36P2 RP11-157L3.11 CMKLR2 AC005752.10 CCL22 CASQ1 ZDHHC4
DUT RP11-162A12.3 TEX21P TMLHE OSTCP1 RPL13AP17 PLEKHM3 RPL12P16 AFAP1 ACTR3B RP11-118F2.2 ADAMDEC1 XYLB FITM2 CDH12P4 AC019097.7 TRIM9 TNRC6A AC017081.1 AC017081.3 SLC26A10P MARS2 FRG1GP MAP2K4P1 CTAGE9
RP4-791K14.2 PRSS36 TEDDM1 ASB4 B3GAT3 RPS8P3 RP5-1119A7.11 YME1L1P1 GDF9 RP11-261C10.8 BDH2P1 DYNLL1P3 CDH12P1 CDH12P3 RP11-974F13 FKBP4P6 RP11-349N19.2 LOC102724560 AP000654.5 RP5-972B16.2 ACRV1 RP11-1099M24.8 THUMPD2 RP11-1217F2.9 RPL12P28
DNAJC19P9 NDUFB5 RP11-972K6.1 STOML1 ASIP RPL5P1 H2BW2 RP11-178C3.6 GOLPH3L SLC25A27 CIDEB PGAM4 ACYP1 APBA1 PRIM1 LIMD2 TUBA5P RP11-760D2.13 RP11-974F13.1 RHOXF2B FRMD1 CNTNAP1 ARHGAP42 SYCE2 IGHV3-13
CSNK2A3 AC005534.6 SNAPC4 ERH OXER1 CLCN4 SLC25A53 STMN1 CPEB3 RP11-320L11.2 ZNF322P1 RAB43P1 EXOC5P1 MBP IGSF1 YWHAZP3 RP11-849F2.10 RP1-102E24.1 THOC1 TAOK3 LINGO2 RP11-368M16.3 JAKMIP2 KLF6 PCDHGC5
ZKSCAN7 PGAP1 RP11-203I16.7 LSM4 CHIA LRRFIP2 RPL9P2 GS1-124K5.2 AGPAT4 FOXRED1 OXLD1 USP47 OXCT1 OLFM3 RPL21P116 PAXX SLCO4C1 DCAF1 FLYWCH2 C2CD4C ADAM1B RPL7AP6 SEMA3A GNB3 RBM33
TRIM60 GSTT1 SMPDL3A TBC1D24 AC104634.3 PSME3IP1 EBAG9 AC254788.1 IRF2 HMOX2 RAB11B TCF7 RNF121 MTMR10 FANCA RP11-64B16.2 RNF113A PLAAT5 MEIS2 PRLR RPS7P3 MTCL3 SLC22A16 PYHIN1 LYRM7
RNF220 RPL21P75 PSD2 ZNF510 GRAMD4 DENND5B CCBE1 APOC1P1 TEX13C ZSCAN4 LIPJ METTL1 RPL5P29 AC010886.2 EEF1GP1 PMPCB PDZD9 RECK ANKRD13B SLC26A7 TMEM210 MVK HSD17B13 NEDD1 SLC35E2A
SF3A2 RFT1 KCTD16 CACNB3 SRPX2 SUDS3P1 FBXL14 DNAJC12 AGPAT1 HOXD8 RP11-567O18.1 CLEC16A AC008753.3 ADD2 PPT2-EGFL8 METTL24 ZNF232 KRT8P39 TTI2 GSDMD XXBAC-BCX105D18.9 HRCT1 SUGP1 RPL39L AC008565.1

Transcription factor: GTF2IRD1 (GTF2I repeat domain containing 1)
